Organism: Homo sapiens
Source: miEAA, miRTarBase mature

microRNAs (3):
hsa-miR-30d-5p hsa-miR-25-3p hsa-miR-92a-3p

microRNA set: DENND5A
